# Insulin-resistance type B

Organism: Homo sapiens
Source: Enrichr library Rare Diseases GeneRIF Gene Lists
Set type: genes associated with a disease
Resource: https://www.ncbi.nlm.nih.gov/gene/about-generif

Genes (238):
PRKCD, NPPB, TIMP2, EXT2, C1QTNF3, FADS1, IGF1R, VPS13C, APOB, PRKCZ, PDZK1, COBLL1, TCF7L2, HSPA4, ADRB3, POU2AF1, VDR, APLN, MTHFR, GLIS3, ERBB2, VEGFB, IGF1, BRAF, MAFB,
NAMPT, TRPM2, ALMS1, CD24, AKR1C3, CLOCK, MTMR9, G6PC2, MUC16, RASA1, NR0B2, PRKCB, SELENOP, IGFBP2, ADIPOQ, P2RX7, ADRA2A, BDNF, WDTC1, MAPK3, IL12B, PRDX1, SFRP5, SLC30A8, MMP2,
SELE, NR3C2, PIK3CG, SERPINE1, AVP, NEU1, PPARD, MTNR1B, MAP4K4, LPA, CDKN2B, PPARA, PMPCA, PPM1K, TNFSF13B, IL1RN, CXCL8, CD36, IRS2, PARD6A, CYP2J2, HSD11B1, MC3R, IKBKB, CD19,
CFB, TLR4, PDX1, GZMB, IAPP, MGP, CETP, ADCY5, PON2, LIPC, CCN5, S100A9, BIRC5, LEPR, CX3CL1, LRP8, DGAT1, SERPINA12, LPL, IL6, APOE, CFP, ACE, F2RL2, NOS3,
NOS1AP, TRIM37, FOXO1, NPPA, SORT1, CDKAL1, PTMA, EGF, PNPLA2, CDH1, CFH, PDPK1, UCP3, ADIPOR1, IRS1, PCSK9, WRN, INSR, NOS2, RETN, APOC3, TNF, AGMO, HFE, APOA1,
IGF2BP2, SGK1, IGF2BP1, KSR2, TLR2, GPT, TP53, GCK, PRKAB1, SPARC, ITLN1, ENHO, AKT1, CFTR, FABP4, PDK4, MAPK14, IDE, PINK1, PTEN, CYP11B2, LIPE, MADD, EIF2AK2, SCARB1,
PTPN1, FASLG, FTO, MTTP, DYRK1B, MAP3K7, HHEX, BCL2L1, C2CD4A, FFAR4, SFRP4, MMP9, AGER, ABHD5, MAPK1, PROX1, NFKB1, GCKR, ADAMTS9, STAT5B, RPS6KB1, LCN2, PYY, CAPN10, BGLAP,
PAK1, ADIPOR2, VCAM1, CAST, FOXM1, RBP4, TGFA, ICAM1, CRY2, ANGPTL6, ENPP1, MMP12, LEP, IGF2BP3, FSTL1, FFAR2, IRF3, CCN2, FST, C2CD4B, FAS, BCL2, GHRL, AGBL4, HMGB1,
IKBKE, EBF1, SUMO4, NCOR1, CHI3L1, TRIB3, GPC4, RARRES2, MET, PPARGC1A, TPCN2, SLC2A4, PPARG, GNB3, DGKB, GYS1, ARMS2, LMNA, HBA1, CXCL10, CDKN2A, HNF4A, CRP, EDN1, VEGFA,
INPPL1, ALOX15, MAP3K14, TNFSF11, INS, FGF21, SDHB, SMTNL1, RLN1, SLC2A2, PTK2, AMH, PIK3CA
